Organism: Homo sapiens
Source: Harmonizome dataset Pathway Commons Protein-Protein Interactions
Set type: interacting protein
Association: protein-protein associations from low-throughput or high-throughput protein-protein interaction data
Measurement: association by data aggregation

Genes (888):
AARS1, ABCD1, ABCF1, ABCF3, ACADS, ACLY, ACOT8, ACTB, ACTG1, ACTG2, ACTL6A, ACTN1, ACTN2, ACTN3, ACTN4, ACTR1A, ACTR2, ADGRF5, ADK, ADNP, AFG2A, AFG3L2, AGPAT5, AHCTF1, AHCY,
AHNAK, AIMP1, AKAP8, ALAD, ALB, ALDH18A1, ALDH1L2, ALDH2, ALPI, AMOT, ANAPC1, ANAPC2, ANAPC7, ANKRD28, ANKRD44, ANKRD52, ANLN, ANXA11, ANXA7, AP1B1, AP2B1, AP3B1, APEH, ARCN1, ARFIP1,
ARGLU1, ARHGAP4, ARHGEF1, ARHGEF2, ARHGEF7, ARID1A, ATAD1, ATAD3A, ATAD3C, ATG7, ATL3, ATP1A1, ATP1A2, ATP1A3, ATP1A4, ATP2A1, ATP2A2, ATP2A3, ATP2B1, ATP2B2, ATP2B3, ATP2B4, ATP4A, ATP5F1B, ATP6V1A,
ATP6V1B2, ATP6V1H, ATXN10, AURKB, BABAM2, BAG6, BAZ1A, BCAS2, BCLAF1, BID, BRD2, BRD4, BRD7, BRD8, BTAF1, BUB1, BUB1B, BUB3, BZW1, BZW2, CAMK2D, CAND1, CANX, CAP1, CAPG,
CAPN2, CAPZA1, CARD10, CARD9, CARS1, CAT, CCDC9, CCNB1, CCT2, CCT3, CCT4, CCT5, CCT6A, CCT7, CCT8, CDC16, CDC20, CDC23, CDC27, CDC37, CDC42, CDC5L, CDC73, CDK9, CDKN2AIP,
CEBPZ, CHD1L, CHD8, CHEK1, CHERP, CHI3L1, CKAP4, CKAP5, CLASP1, CLGN, CLINT1, CLTC, CNOT1, CNOT10, CNOT11, CNOT12, CNOT3, COLGALT1, COPA, COPB1, COPB2, COPE, COPG1, COPG2, COPS5,
CORO7, CPSF2, CPSF3, CPSF6, CPSF7, CPT1A, CRLF3, CSDE1, CSE1L, CSTF3, CTNNA1, CTNNB1, CTNND1, CTPS1, CTPS2, CUL1, CUL4A, CUL4B, CWC15, CYFIP1, CYFIP2, CYRIA, CYRIB, DARS1, DCTN2,
DDB1, DDOST, DDX17, DDX19A, DDX19B, DDX21, DDX39A, DDX39B, DDX3X, DDX41, DDX42, DDX47, DDX5, DDX6, DEPDC7, DGCR6, DHCR24, DHCR7, DHX15, DHX33, DHX9, DIAPH1, DIDO1, DLST, DMAP1,
DNAJA1, DNAJA2, DNAJC9, DNM1, DNM1L, DNM2, DNM3, DOCK5, DOCK6, DOCK7, DPYSL2, DRG1, DSP, DST, DTYMK, DYNC1H1, DYNC1I2, DYNC1LI1, DYNC1LI2, E2F3, ECT2, EDC4, EEF1A1, EEF1D, EEF1G,
EEF2, EFTUD2, EHD1, EHD4, EHMT1, EIF2B4, EIF2D, EIF2S3, EIF3B, EIF3D, EIF3F, EIF3G, EIF3H, EIF3I, EIF4A1, EIF4A2, EIF4A3, EIF4G1, EIF4G2, EIF4G3, EIF5B, ELAVL1, ELF2, ELMO2, ELP1,
ENAH, ENOX2, EPB41L3, EPPK1, EPS8L2, ERAL1, ERCC1, ERCC6L, ERGIC3, ERLIN1, ERLIN2, ESYT1, ESYT2, ETF1, ETV6, EWSR1, EXOC2, EXOC4, EXOC5, EXOC7, EXOSC10, FAF1, FAF2, FANCD2, FANCI,
FAR1, FASN, FDFT1, FEN1, FERMT1, FHOD1, FKBP8, FUS, GALK1, GAPDH, GARS1, GART, GATAD2A, GCN1, GEMIN4, GEMIN6, GFPT1, GFPT2, GMPS, GNA12, GNA13, GNAI2, GNAI3, GNAL, GNAO1,
GNAS, GNAT3, GNB3, GOLGB1, GPAM, GPD2, GPS2, GRK2, GRK3, GSDME, GTF2I, GTF3C2, GTF3C5, GTPBP1, GTPBP2, GULP1, HADHA, HADHB, HARS1, HAT1, HAUS7, HBS1L, HDAC1, HDAC2, HDLBP,
HEATR3, HELLS, HIC2, HIP1R, HIRA, HLTF, HNRNPA2B1, HNRNPC, HNRNPD, HNRNPF, HNRNPH1, HNRNPK, HNRNPM, HNRNPR, HNRNPU, HSP90AA1, HSP90AA2P, HSP90AA4P, HSP90AB1, HSP90AB2P, HSP90AB4P, HSP90B1, HSPA12A, HSPA5, HSPA6,
HSPA8, HSPA9, HSPB1, HSPD1, HUWE1, IARS1, IDH1, IDH2, IKBIP, IKBKB, IKBKG, ILF2, ILKAP, IMMT, IMPA1, IMPDH2, INTS1, INTS3, INTS5, INTS6, INTS8, IPO11, IPO5, IPO7, IPO8,
IPO9, IQGAP1, ITGB1, ITGB2, ITPK1, KANSL1, KARS1, KAT2A, KCTD12, KDM1A, KHDRBS1, KHSRP, KIF11, KIF21A, KIF2C, KIF4A, KIF5A, KIF5B, KIF5C, KLC1, KNL1, KPNA2, KPNB1, KRT1, KRT14,
KRT9, KTN1, L3MBTL3, LANCL1, LARS1, LAS1L, LATS1, LATS2, LBR, LCP1, LENG9, LIMS1, LMAN2, LMNA, LMO7, LPCAT1, LPCAT2, LRCH1, LRCH2, LRCH3, LRPPRC, LRRC1, LRRC40, LRRC8C, LRWD1,
LYN, M6PR, MACF1, MAD1L1, MAGEE2, MAP2K4, MAP2K7, MAP4K4, MAP7, MAPK1, MARK2, MARS1, MATR3, MCM2, MCM4, MCM6, MDN1, MED12, MED12L, MED16, MED4, MELK, MOB1A, MOB1B, MOB2,
MOGS, MPP2, MRE11, MSH2, MSH6, MTA2, MTA3, MTREX, MVP, MYBBP1A, MYD88, MYH9, MYO15B, MYO1B, MYO1C, MYO1E, MYO1F, MYO6, NACC1, NAT10, NBN, NCAPD2, NCAPG, NCAPH, NCKAP1L,
NCOR1, NCSTN, NDC80, NDUFS1, NEK9, NELFB, NF1, NFKB2, NIBAN1, NIBAN2, NIPBL, NOC2L, NOLC1, NOMO1, NONO, NOTCH3, NPLOC4, NPM1, NRDC, NRG1, NSF, NSUN5, NUCLEOLIN, NUDC, NUDT21,
NUF2, NUMA1, NUP107, NUP155, NUP205, NUP93, NUP98, OGDH, OGDHL, OLA1, OPLAH, ORC2, ORC3, OTULINL, OXSR1, PABPC1, PABPC3, PABPC4, PAICS, PAK4, PARP1, PARVA, PARVB, PCBP1, PCBP2,
PCLO, PCNT, PDCD6IP, PDHA1, PDHB, PDIA6, PDLIM7, PELO, PFKL, PFKM, PFKP, PGAP1, PHGDH, PICALM, PKN2, PLAA, PLEC, PLIN3, PLK1, PLOD1, PLRG1, PLS1, PLS3, PMM1, PNN,
POLD1, POLG, POLR1C, POLR3D, POLR3E, PPA2, PPFIA1, PPM1D, PPP1CA, PPP1CB, PPP1CC, PPP2CB, PPP2R1A, PPP2R2A, PPP6C, PPP6R1, PPP6R2, PPT1, PRCC, PRKACA, PRKACB, PRKAG1, PRKCD, PRKDC, PRMT1,
PRMT5, PRP4K, PRPF19, PRPF3, PRPF6, PRPF8, PRR4, PSMC1, PSMC2, PSMC3, PSMC4, PSMC5, PSMC6, PSMD1, PSMD11, PSMD12, PSMD13, PSMD14, PSMD2, PSMD3, PSMD6, PSMD7, PSTPIP2, PTBP1, PTBP2,
PTBP3, PTK2B, PTPN14, PUM1, QARS, RAB13, RAC1, RACGAP1, RAD18, RAD50, RALY, RANBP2, RANGAP1, RARS1, RASSF5, RAVER1, RB1, RBBP4, RBBP5, RBBP7, RBM17, RBM39, RBM4, RBM45, RBM7,
RBMX, RBSN, RCOR1, RFC1, RFC2, RFC3, RFC4, RFC5, RFX1, RFX5, RHOJ, RHOQ, RHOT1, RHOT2, RIF1, RNF130, RNF17, RNF32-DT, RNH1, RNPEP, ROCK2, RPL13, RPL22, RPL24, RPL31,
RPLP0, RPS13, RPS27L, RPS3, RPS6KA1, RPS6KA2, RPS6KA3, RPS6KA4, RPS6KB2, RRM1, RTCB, RUVBL1, RUVBL2, RXRB, SART1, SART3, SAV1, SCAF8, SCAMP3, SCCPDH, SCD, SCFD2, SCRIB, SCYL1, SCYL2,
SDHA, SEC23A, SEC23B, SEC24C, SEC61A1, SEC63, SEH1L, SENP3, SEPTIN9, SERPINB8, SERPINH1, SETX, SF3A1, SF3A2, SF3A3, SF3B1, SF3B2, SF3B3, SFI1, SFMBT1, SFPQ, SFXN3, SH3BP1, SHC1, SHOC2,
SHROOM3, SIN3A, SLC16A3, SLC1A5, SLC25A10, SLC25A12, SLC25A13, SLC25A24, SLC25A3, SLC25A4, SLC25A5, SLC25A6, SLC27A4, SLC2A1, SLC3A2, SLC7A5, SMAD2, SMARCA1, SMARCA5, SMARCAD1, SMARCB1, SMARCC1, SMARCC2, SMARCD1, SMARCE1,
SMC1A, SMC2, SMC3, SMC4, SMCHD1, SMN2, SMPD4, SNAPC4, SNRNP200, SNRNP40, SNRNP70, SNRPA, SNRPA1, SNRPD1, SNRPD3, SNRPE, SNW1, SNX12, SNX2, SP1, SPEN, SPTAN1, SPTBN1, SQOR, SRC,
SREK1, SRP54, SRP68, SRP72, SRPRA, SRRM1, SRSF1, SRSF4, SRSF7, SSUH2, STAB1, STAG2, STAT3, STK24, STK3, STK38L, STK4, STT3A, STXBP2, SUGT1, SUMO1, SUN2, SUPT16H, SURF4, SYMPK,
SYNCRIP, TAF15, TAF5L, TANC2, TARDBP, TARS1, TBL1XR1, TCERG1, TCF7L2, TCP1, TECR, TFRC, THAP1, THRAP3, TIAL1, TIMM50, TLN1, TLN2, TMEM33, TMOD3, TMPO, TNFAIP2, TNPO1, TNPO2, TNXB,
TPP1, TPR, TPX2, TRAP1, TRIM21, TRIM23, TRIM28, TRIP13, TRMT1L, TRRAP, TRUB1, TSG101, TUBA1C, TUBA4A, TUBAL3, TUBB, TUBB1, TUBB3, TUBB4A, TUBB4B, TUBB8, TUBG1, TUBGCP2, TUBGCP3, TUBGCP4,
TUFM, TWF1, U2AF1, U2AF2, U2SURP, UBA1, UBA5, UBA52, UBA7, UBC, UBE2M, UBE2N, UBE2S, UBE3C, UBL4A, UBN1, UCHL5, UMPS, UNC45A, UPF1, UPF2, UQCRC2, USO1, USP10, USP15,
USP24, USP39, VARS1, VCP, VDAC2, VIM, VPS33A, VPS33B, VPS35, VPS36, VPS51, WASHC5, WDR18, WDR33, WDR77, WRN, WRNIP1, XPO1, XPO4, XPO5, XPO7, XPOT, XRCC4, XRCC5, XRCC6,
XRN2, YEATS4, YLPM1, YWHAE, ZBED4, ZBTB7C, ZC3H11A, ZC3HC1, ZMPSTE24, ZNF148, ZNF300, ZNF638, ZWILCH

Gene set: DOCK8
dedicator of cytokinesis 8. This gene encodes a member of the DOCK180 family of guanine nucleotide exchange factors. Guanine nucleotide exchange factors interact with Rho GTPases and are components of intracellular signaling networks. Mutations in this gene result in the autosomal recessive form of the hyper-IgE syndrome. Alternatively spliced transcript variants encoding different isoforms have been described.[provided by RefSeq, Jun 2010] (NCBI Entrez Gene Database, 81704)
Link: http://www.ncbi.nlm.nih.gov/gene/81704
